Organism: Homo sapiens
Source: Harmonizome dataset COMPARTMENTS Text-mining Protein Localization Evidence Scores
Set type: cellular component
Association: protein-cellular component associations from automated text-mining of biomedical literature
Measurement: association by text-mining

Genes (185):
GJA1, GJC1, GJD2, GJB2, GJB1, GJA5, GJA4, GJB6, PANX1, GJA3, GJB3, GJA8, PANX2, GJC2, PANX3, GJB5, GJC3, MIP, GJB4, TJP1, CDH2, GJD3, PKP2, FBXO2, C6orf62,
C15orf32, SAMTOR, SCN5A, GJA9, OCLN, PVALB, DSP, GJB7, SRC, JUP, CDH1, P2RX7, KCNAB3, CHST8, CALM3, CALM2, CALM1, PTPRN2, RNF182, FGF2, CRYGA, KCNJ10, PRKCA, TEAD4, GUCY2C,
INS, OTOR, SOX17, NOS3, NPR1, KNG1, FAAH, NPPC, P2RY2, FGF1, GCM1, MAP2K7, TJP2, CHRM1, SLC12A2, GJD4, ARMCX1, HCN4, MARCHF7, TBX2, HRAS, EDNRA, STX8, CTTNBP2NL, TBX5,
SETD6, GLS2, GDF5, TNF, OTOS, JUN, ACE, REN, MOG, CLDN1, AREG, MPZ, GFAP, CLDN7, CNR1, COLQ, GLS, LIM2, ALPP, EPS8L1, ADCY2, FOS, TMEM59, ALPG, MGAM,
ALPL, NEUROD1, SOST, SLC1A3, CACNA1C, SLC26A4, OXTR, EIF4G2, MIR130B, EDNRB, GNRH1, CLDN14, CALCA, KCNQ1, CTNNB1, TRPV1, KCNN3, MAPK14, OPN4, TGFB1, TNNT1, SLC1A2, UPRT, SP8, GUCA2A,
CRYBB2, CASP3, DNAH8, IGF1, KCNQ4, POMC, EDN1, CAV1, CSK, CSN2, CALB2, ALB, SLC15A2, PMP22, BMP4, TH, DSC2, IRX6, GCG, OCM, SHKBP1, CCN3, MPDZ, OCM2, AKT1,
HTR1E, FAT3, FOXC2, PTH, TRPC3, TBX18, TNNI3, CACNB2, CBARP, FGF9, NKX2-5, PKIA, CLMP, CACNA1G, NALCN, IL1B, PLXNB2, ADRA1D, ASTN1, VCL, NPS, TCF12, GATA4, KIR2DL4, PTCH1,
SMOC2, PRG2, ARID4A, DBT, NES, CCN1, TMC6, KCNN2, MIR15B, FN1

Set: gap junction
A cell-cell junction that is composed of an array of small channels that permit small molecules to pass from one cell to another. At gap junctions, the membranes of two adjacent cells are separated by a uniform narrow gap of about 2-4 nm that is spanned by channel-forming proteins called connexins, which form hexagonal tubes called connexons. (Gene Ontology, GO_0005921)
